normal variation
Homo sapiens, Harmonizome dataset GAD Gene-Disease Associations

Set type: disease
Association: gene-disease associations curated from genetic association studies
Measurement: genetic association by data aggregation from genome-wide association and other genetic association studies

Genes (281):
A2M ABCB1 ABCB11 ABCC2 ABO ACADL ACADM ACADS ACE ADD1 ADH1B ADH1C ADRB1 ADRB2 ADRB3 AGT AGTR1 ALAD ALOX5 APOA1 APOA5 APOB APOE AR ATP10D
ATP2B1 B9D2 BCAT1 BRCA1 BRCA2 CAPN10 CAT CBS CCL4L1 CCL5 CCR2 CCR5 CD109 CD300LF CELSR2 CERS4 CETP CFTR COL1A1 COL1A2 COMT CRP CTLA4 CX3CR1 CXCL12
CYBA CYP1A1 CYP1A2 CYP1B1 CYP2A13 CYP2A6 CYP2B6 CYP2C18 CYP2C19 CYP2C8 CYP2C9 CYP2D6 CYP2E1 CYP2J2 CYP3A4 CYP3A5 CYP3A7 DAOA DBH DDC DMD DRD1 DRD2 DRD3 DRD4
DRD5 EDN1 EGFR ELAC2 ELOVL2 ENOSF1 EPHX1 ERCC2 ERCC5 ESR1 ETFDH F2 F5 FABP2 FADS1 FAM3C FCGR2A FGB FGFR4 FOLH1 FOS FUT2 FZD3 GGT1 GJA1
GMPS GNAS GNB3 GP1BA GP1BB GP6 GPX1 GPX2 GPX3 GPX4 GRIK2 GSTA1 GSTM1 GSTM3 GSTO1 GSTO2 GSTP1 GSTT1 GYPA HFE HLA-A HLA-B HLA-C HLA-DMA HLA-DMB
HLA-DPB1 HLA-DQA1 HLA-DQB1 HLA-DRB1 HLA-DRB3 HLA-G HMGCR HPRT1 HRH2 HTR1A HTR1B HTR2A HTR2C HTR4 IFNG IL10 IL12A IL18 IL1A IL1B IL1R1 IL1RN IL2 IL4 IL4R
IL6 IL6R IMPDH1 IMPDH2 IRF1 ITGA2 ITGA2B ITGB3 ITPA KIR2DL1 KIR2DL2 KIR2DL3 KIR2DL4 KIR2DL5A KIR2DL5B KIR2DP1 KIR2DS1 KIR2DS2 KIR2DS3 KIR2DS4 KIR2DS5 KIR3DL1 KIR3DL2 KIR3DL3 KIR3DP1
KIR3DS1 LDLR LEPR LIPC LPA LPL LRPAP1 MAOA MAOB MBL2 MICA MMP1 MMP2 MMP7 MT-ND1 MTHFD1 MTHFR MTRR NAT2 NAT9 NFKB1 NFKB2 NFKBIA NHERF1 NOS2
NOS3 NQO1 NR1I2 NR3C1 NR3C2 NRG1 OGG1 P2RY1 P2RY12 PCSK2 PEMT PKNOX1 PLAU PON1 PON2 PPARG PPARGC1A PPP1R1B PSRC1 PTGS1 RAET1E RAET1G RAET1L RAP1GDS1 REL
RELA RELB RET RGS4 RMDN2 RNASEL RTL4 RXRA RXRB S100B SERPINA1 SERPINE1 SFRP4 SGPP1 SHBG SLC14A2 SLC16A1 SLC16A9 SLC22A4 SLC22A5 SLC6A3 SLC6A4 SLCO1B1 SORT1 SPARC
SPP1 SPTLC3 SULT1A1 TCF7L2 TGFB1 TH TLR4 TNF TP53 TPH1 TPH2 TPMT TYMS UCP2 UCP3 UGT1A1 UGT1A3 UGT1A4 UGT1A6 UGT1A7 UGT1A9 ULBP1 ULBP2 ULBP3 USP46
VDR VWF XPA XPC XRCC1 XRCC3
